macroglia
Homo sapiens, Harmonizome dataset TISSUES Text-mining Tissue Protein Expression Evidence Scores

Neuroglial cells of ectodermal origin, i.e., the astrocytes and oligodendrocytes considered together. Originally, the term was used for the astrocytes alone. (BRENDA Tissue and Enzyme Source Ontology, BTO_0000771)

Set type: tissue
Association: protein-tissue associations from automated text-mining of biomedical literature
Measurement: association by text-mining

Genes (2147):
GFAP, MBP, SLC1A2, OLIG2, AQP4, NES, GLUL, SLC1A3, GALC, CNP, MAG, MOG, RBFOX3, AIF1, PLP1, FGF2, IL1B, OLIG1, S100B, GJA1, TNF, BDNF, NGF, CNTF, CASP3,
RTN4, MAP2, GDNF, APOE, MTDH, KCNJ10, DES, IL6, ENO2, SYP, DCX, CRYAB, SOX10, TAP1, EDA, NKX2-2, JUN, TH, NCAN, MAPT, APP, AKT1, CCL2, SOD2, P2RX7,
FGF1, OMG, HMOX1, GRM5, TNC, FN1, SHH, RTN4R, NTF3, TGFB1, STAT3, IGF1, QKI, FABP7, PTPRZ1, CXCL10, NCAM1, ASPA, MMP9, PRNP, PTGS2, NGFR, PDGFRA, SRR, FOS,
TNR, GJC2, GJB1, TF, ASCL1, GJB6, VIM, NRG1, CA2, CREB1, TPPP, CLDN11, PANX1, OCLN, PEA15, PCNA, PC, LINGO1, DNTT, GLS, CHAT, FGFR1, TJP1, CD68, ITGAM,
GLS2, FYN, MAPK8, MAP4, SOX2, MMP2, GAL3ST1, NOTCH1, BAX, CALB1, GJC3, CCL3, SLC16A7, HSPA4, CLDN5, CNTNAP1, CD4, SERPINE2, CA4, PSEN1, RICTOR, TP53, DNAH8, BCAN, FTH1,
GLB1, TLR4, FTL, EIF2AK3, CSPG4, CAT, GAP43, IL1A, ICAM1, NFE2L2, DAG1, HGFAC, HNRNPA2B1, MAOB, TSPO, ADNP, BACE1, VIP, GPR17, MOBP, PVALB, TLR3, PROM1, DECR1, ADCYAP1,
HES5, ALB, EGFR, GRIA4, MBTPS1, UGT8, TNFRSF1A, GRM1, SRC, B3GAT1, AGER, TUBG1, STAT1, CD44, SLC6A1, PAX6, CCR5, CXCL12, HLA-B, CCL5, DAO, OPALIN, SLC2A1, TAC1, ERBB4,
EDN1, NOS2, MTOR, ALDH1L1, BEAN1, PARP1, GRM2, VEGFA, MARCHF7, MAPK14, IFNB1, EPHB3, MYT1, SOD1, PTEN, TGFB2, NOG, GJD2, LDLR, BMP4, GAD2, SLC17A7, NPS, ABCB1, ID4,
P2RY2, CARD17P, ARSA, CNR1, DNM2, NF1, MAL, EPHA4, NTF4, S1PR5, ABCA2, BCL2L1, EDN3, HDAC9, NEFH, NDUFB11, CREB3L1, NFKBIA, CLU, NPC1, INS, FGFR2, PLAT, PPARG, ERVW-1,
JAK2, GRIA1, GLUD1, TNFSF10, SYN1, NFASC, MAPK3, MLC1, CCR2, CALM2, CALM3, HIF1A, SLC1A5, CALM1, TRNAU1AP, KNG1, PADI2, PLA2G1B, CDH2, TLR2, ACHE, VCAN, CCND1, APOD, CXCL1,
ADCY2, TFRC, PLA2G4A, THY1, CXCR2, GAD1, SOX1, CX3CL1, HEPACAM, TIMP1, ESR1, ERMN, MECP2, GRIN2B, SLC1A6, SLC38A1, EDNRB, IRF1, TNFRSF19, TAT, CP, KCNJ16, FASLG, ABCA1, CX3CR1,
GPX1, CKAP2, TUBA1A, CAV1, GJC1, SLC16A3, MAP1B, SLC16A4, PENK, CASP8, NKX6-2, ID2, NTN1, CTSD, NEFM, EPOR, PTPN11, NOS3, MT3, MMP3, NDRG2, SLC38A5, F2R, MRAP, HMGB1,
MXD4, GSK3B, LIFR, CSF2, ITPR2, CDK5, S1PR1, BMP2, GCLC, CALB2, SDF4, SLC11A2, RAC3, RAC1, GPX4, FGFR3, OSM, THBS1, AQP9, PTPRD, HNRNPDL, AQP1, VAMP3, GPX5, NEFL,
SLC7A11, AIFM1, AADAT, CDK2, PTPN12, GRIK1, NR3C1, AGT, PHGDH, NFIX, TNFRSF1B, VCAM1, GLUD2, SEMA3A, HNRNPC, CDK4, CNTFR, SEBOX, PLAU, CTSB, KCNA2, GSTA4, CXCR3, CXCR4, JAG1,
IL10, GRM3, NPY, SLC16A1, GJB2, CCR3, DBI, DMD, CDC42, PPP1R3C, BEX3, NT5E, PYGB, ATF3, GSTA3, PYGL, PTGDS, GSTA2, TARDBP, NPPA, PYGM, GSTA1, ERBB3, CDKN1B, EDNRA,
SLC8A1, CHRNA4, FUT4, ADK, CALCA, BECN1, TIMP2, CXCL2, PTN, CASP9, PDGFB, TSC2, SERPINE1, MBTPS2, L1CAM, SLC1A1, EZR, PLG, BYSL, NPR1, HRAS, CDKN1A, SOX8, YWHAG, EPO,
SLC8A2, P2RY1, RNASEH2A, NEUROG2, CYP2J2, MDK, BCAT1, GUCY2C, PLA2G10, PAX2, VAMP2, KAT5, ADORA1, CXCL9, INA, IFNA1, SST, SYNM, METRN, CD81, PHF1, SLC4A4, ABAT, CCL13, P2RY6,
SOX9, ENPP2, ACTG1, CDKN2A, MMP12, S100A6, C5AR1, FKTN, RLBP1, S1PR3, XIAP, ACTB, CST3, PARK7, SLC38A2, PLA2G2A, GMFB, SLC17A6, P2RY14, GRIN2A, ABCC1, LGALS1, CNTN6, CA13, STIP1,
RAB31, P2RX4, EGR1, RANGRF, ANXA5, HLA-E, HTT, TSPAN2, SLC6A6, IDO1, KCNA1, FMR1, GLI1, OPRM1, GRIK4, LAMB2, CYSLTR2, BCAT2, HSPA8, NEUROD1, IL17A, CD46, F8, RD3, KCNJ12,
MAOA, GAPDH, RELN, NEUROG1, TNFRSF12A, PLLP, LGALS3, OLIG3, SOCS3, MARCKS, EIF2S1, TGFB3, HBEGF, HK1, SPARCL1, KCNJ8, NFIA, NPC2, PANX2, LCN2, DIO2, CCR1, PTPN6, IL1R1, ESR2,
SEMA4D, SMAD3, NFIC, SLC22A3, SLC13A3, CCL4, PSMC6, SLC29A1, PRF1, NPPC, CLN6, HSPD1, ADM, GCLM, MYOC, CTSS, VWF, QPRT, PTGES, IDH1, ATF6, TACR1, NTSR2, GRM4, IL1RN,
HMOX2, TRPV4, ZHX2, S100A4, EFNB2, GSN, BIRC5, RDX, ASIC1, MYD88, ABCC3, TRPC1, SCN8A, NOS1, DLG4, GOT2, SPP1, TGM2, TAPBP, ATF5, C5, CEBPD, PPARA, ABCD1, MRPS7,
ATF4, NRTN, SDC3, MPZ, OXGR1, CD34, CCN2, BAG3, ST8SIA2, LEP, CIITA, TRPV1, SMAD2, NR1I2, ADAM10, CAMK2G, MAL2, KEAP1, MET, DPYSL2, HSP90B1, SEMA6A, ANGPT1, HDAC1, NTS,
IGFBP2, RAB40A, FEZ1, GSR, GPER1, PDYN, MMP1, IL2, NGB, CYP46A1, LAMA2, TYROBP, GNRH1, SLC1A7, VIPR1, SNAP23, SMPD2, MAPK1, LPA, ABCG4, FOSL1, DDIT3, NSF, FLT1, GRIA2,
PXN, TYRO3, MSI1, NRP1, YY1, C3AR1, CSAD, H3-3B, H3-3A, HSP90AA1, ABCC8, CORT, RIGI, SQSTM1, CASP7, KLK6, SULF1, RELA, CCL20, HSPA5, RBPJ, LTA, ENTPD5, GSS, H3-7,
REST, PTGS1, ABCG1, CD200, LRRC8B, FGF9, SIRT2, BMP7, IDE, PLD1, GAMT, SERPINB1, PICK1, UTRN, MSN, DOP1A, SMPD1, PSAP, AQP5, MME, GPC1, ERBB2, CADM3, ELANE, RAB3A,
GPR37L1, ATG5, PTPN3, MAP6, NFAT5, NRCAM, XBP1, ALPL, COX8A, PRDX6, DHRS9, EPHA3, SRY, HYOU1, PMP22, TMPRSS5, ADORA2A, ERN1, LGI3, LEPR, NOTCH4, CTSA, IFITM3, EFNB3, CXCL8,
CASP6, CBS, CDNF, CD40, CRYBA1, JAK1, IGF1R, BCL2, ALPG, ACAN, ALPP, GRIN2C, PPARD, P2RY10, DNMT3B, BEST1, SORT1, KCNA6, PHACTR4, DDX54, HMMR, IRF3, IL4, BEND3, CAMSAP1,
MGAM, GAS6, HNRNPF, AQP3, VAX1, EMG1, C1QB, NANOG, PTCH1, NLRP1, MANF, IGF2, MYLK, HSPB2, PTPRB, CD9, ADAM17, POU3F1, ATM, SMAD4, ENTPD2, EMX1, CHST11, ABCD2, EFNA5,
ACO2, FZD1, CCL4L2, ATRN, HAS1, TRPC3, CISH, SLC29A2, ABCA8, TIMP3, ADAMTS3, FABP5, ADAMTS4, CCL4L1, FAAH, CASR, FPR2, DISC1, ADRB2, CNTN2, LAMP2, EIF2B5, GRN, MEGF10, GRIN3A,
KLHL2, IGFBP1, EFNA3, BCL2L11, POU3F4, PACRG, CHI3L1, ANK3, SOX6, PTPA, PNOC, IGFBP6, NOTCH3, ENTPD1, IFIT1, FOSB, MAPK11, EPHB1, C1QTNF4, CD47, CPEB1, SDC2, ATP10B, LRP2, H2AX,
OGDH, ADA, MARCO, ALOX5, FLOT1, SLC40A1, FBP1, AXL, HPSE, FUS, BNIP3, NDRG1, TLR1, PDE4A, CNTN1, MYT1L, ACP3, VPS54, CD59, TERT, IARS1, G6PD, DYRK1A, SOCS1, JUND,
SNCA, SLC6A4, HSPB1, GDF5, KLF4, HNRNPA1, S100A13, SEMA6D, GOT1, PLXNA4, ID3, DPYSL4, EIF4G2, PLCG1, CAST, KCNA4, TCF7L2, SLC44A1, ZBTB45, SLC25A12, ABCG2, CAPN2, S100A1, PSEN2, LOX,
HMGCS1, GRIK5, IL18, TMSB4X, GALR2, PLD2, TICAM2, KCNJ11, PARG, PDGFA, KCNK2, ANXA7, KCNJ2, DUOX1, POMGNT1, PSENEN, CADM1, CALR, CR1, TJP2, SYT4, POU4F1, ID1, HLA-C, B4GALNT1,
DNMT1, GRM8, ASS1, FLYWCH1, BCHE, HDLBP, FA2H, HAAO, NLGN1, EEA1, NOTCH2NLA, TSC1, NTSR1, IMPA2, BCS1L, RTN4RL2, GRIA3, NOTCH2, ISL1, HTATIP2, FOXJ1, CD86, CTF1, C1R, COX4I1,
KCNC1, SMO, PALLD, CLDND1, LDHA, CLDN1, HDAC2, MARK3, SLC16A2, HPGDS, VCL, POMC, RCAN1, COX4I2, DRD2, MT2A, RTN4IP1, GCDH, DICER1, MC1R, RIPK1, TRPA1, BDKRB1, POU3F3, IL6R,
ELAVL3, POU3F2, CLN5, F2RL1, RBL2, CD55, FLNA, MGAT5B, OGFR, ITGB1, HBA2, GLI4, ENO1, CAV2, HSF1, RPS6KB1, SLC1A4, FZD2, ABCC4, HBA1, CXCR1, SLC6A8, MIF, DGKI, TP53BP2,
SPARC, RHEB, IDH2, CKB, HSF2, PLA2G6, ODC1, CSTB, XYLT1, SLC44A2, RGCC, SELENOS, TCF3, CRYZ, RBX1, B4GALT6, PPP1R1B, MAP2K1, KCNJ4, NTRK1, P2RX1, RAB40B, RCOR1, HEXA, CA1,
TNFAIP6, IGKV1-17, RTN4RL1, GPM6B, DPYSL3, ABCD3, ENTPD4, RIOK2, CNOT2, MAPK9, FADD, SCN4B, B3GALT4, CXCL11, CREBBP, EFNB1, SNCB, FGF8, CLDN7, AVP, ASIC2, S1PR4, MXRA8, SMPD3, CPE,
CD163, PTPRC, SUCNR1, CCND2, DLX1, RIOK1, MRC1, APLP2, HSPA1A, EPHB2, APBB1, OCM2, PTPRS, VAC14, PNKP, ITGA4, AFM, PROS1, P2RX2, IL17RC, SGK1, SLC29A3, ARHGAP35, SLC17A9, OCM,
PLXNB3, PITX3, ATP1B2, FGFR4, MYRF, SOCS2, HSD3B1, SOX11, SPOCK1, SLC29A4, NQO1, WDR83, ALDH1A1, C3, GAL, KCNK10, VEGFB, FIG4, KIAA1549, KCNH6, SNX25, NTRK2, PFKM, FOLH1, XPNPEP1,
FXYD7, EPHX2, SLC12A6, PNP, NEUROD4, GYPE, PRPF39, PPIF, LRRFIP1, RYK, MX1, SUSD4, RAP2B, RAB1B, SOX17, MAGI3, CRY2, SAR1A, PRX, CAV3, ARF3, CYSLTR1, HEPH, FFAR1, CD200R1,
ATAD3B, PGF, KCNMA1, DDR1, NTRK3, LRRK2, SPHK1, EZH2, BEX2, FLT4, PTCD2, ACO1, ANXA1, BMI1, OSMR, UBB, VEGFC, STK4, WNT3A, RTN1, SEMA6C, DPYSL5, SLC38A7, PHACTR2, LYN,
VLDLR, RTN2, SIRT1, PSPN, KCNA5, STAT6, CHST15, SCN3A, TNS1, AATF, RASA1, ELOVL1, DDX11, KLK8, NGEF, BEX1, TCF7, SCARB1, PHYH, NLRP3, JAK3, SOX13, SH3KBP1, KYAT1, MMP11,
NR2E1, STAR, PDSS1, HTR1A, CYP2E1, TRPC4, NEO1, UNC5A, APOA1, GPRC5B, MLXIPL, KDM4C, STK38L, HMGCR, SLC38A6, MGLL, INSC, SAXO4, CCDC86, SYNJ1, EIF2B2, MDM2, STIM1, HDAC6, PDGFRB,
SRI, GZMB, SMAD1, A4GALT, SOX4, RAB40C, S100A9, CSF1R, CDKN1C, YWHAQ, TPCN2, CLDN3, CAMK2B, SLC17A8, PGRMC2, STMN2, SYF2, SP1, MEGF8, RBM3, P2RX3, CA14, TRPV2, SLC9A9, FGF5,
ENDOG, COMT, KYNU, ATP2B1, PLD6, RTKN, IL36B, MGMT, FSIP1, GALR1, UBC, BDKRB2, RPIA, SAG, ADORA3, ECE2, COASY, LGI1, THBS4, LRRC4, CEBPB, RPS27A, PSMC3IP, DPP7, PRKDC,
TOP1, PFDN1, MIR21, DIABLO, SRSF1, CEP162, HGF, TP53TG5, YEATS4, CDC25C, CHEK1, E2F4, SARS1, FBXO17, ITGAV, MIR184, CDK1, CEP350, ZNF320, MIR137, IL13, SEMA6B, ING4, CDK6, TGIF2LX,
RFX1, MIR145, PDCD4, CA9, GDF15, ATG7, TMEM14A, TFPI2, PRKD2, TXLNA, CCNB1, SMUG1, GTF3C5, MCRIP2, LAMA4, HRH1, RSL1D1, MIR221, CCNK, EPB41L2, RECK, PIK3CA, MAGED4B, MAGED4, ADGRB1,
PCDH18, CHI3L2, ST8SIA3, XRCC2, MGAT3, XRCC6, PITX1, GPR132, PLK1, HPD, CUL9, CARD6, MUC5B, P2RY11, PPAN-P2RY11, BAD, APAF1, BIRC3, AEBP1, FPR1, SPAG1, SEMA3B, ATAD3A, PI15, FOCAD,
MAP1LC3B, WNT2, RAD51, PLXNA1, ARF4, COL16A1, SEC23IP, DAP3, SEMA3G, NUP107, SFN, ULK1, GUCY1A1, CRK, BIRC2, BFAR, ARHGAP21, ST6GAL1, SC5D, BNIP3L, CTSL, BCAR1, ST6GAL2, SKP2, WEE1,
CCND3, TACR3, RB1, SPOCK3, MIR222, TNFRSF10B, CDK7, COQ8A, FURIN, EAPP, LIN54, RHBDD1, CXADR, GRP, ANKHD1, EFNA1, PCBP2, SETDB1, PLEKHA1, EFL1, TMEM183A, ANXA2, FHL3, PSMG1, BLZF1,
ADAM23, DUSP11, DDX5, PARP2, CCN1, IFIT2, EEF2K, GUCY1B1, ANGPT2, P2RY4, TNFRSF10C, BCL2L12, GFPT2, CORO1C, NRG2, XRCC5, CDK20, RAP1B, ZNF185, DNASE1L3, DUSP5, TCFL5, AKT2, CARD10, SIRPA,
AKT3, ILK, IGFBP7, SEPHS1, PLK2, MCL1, MIR10B, MMP14, MT1E, RAB3C, NDUFB9, IGHV3-30, MMP24, SSBP3, S1PR2, MIR17, NSMAF, SCN3B, GNA12, GADD45A, NTN4, COL18A1, COX6A1, ING1, LRIG3,
KIF5B, PTBP1, TBXA2R, KIF23, MX2, SIGLEC10, ETS1, DEDD, ULK3, IL13RA2, RPS6, ITGA11, SMC4, GDI2, TNFRSF14, HOXD10, PI3, RAB3B, GRB2, SIM2, SYNJ2, CXCL3, DLG1, FNDC3B, ADARB2,
FAP, USH2A, HLA-DQB3, NECTIN1, SLC26A11, TIGAR, STAB2, FNTA, DOHH, PRKCH, NR2C2, NUCLEOLIN, NMB, IQGAP1, HIC1, SOX14, F3, NMBR, INPPL1, MMP7, ESRRG, RASL10A, CD177, GRPR, TMSB10,
LGALS8, PDE4DIP, NUMA1, RET, ADAM28, ATF1, MMP21, SFRP1, GABRA1, ERAP2, SPAST, LIG4, PDIA3, CHRM3, EIF4EBP1, PRMT1, ALK, GPR162, SCGB1D1, MMP28, RNF138, KIF11, CDKN2B, RSU1, NDUFV2,
ADAM12, HLA-G, RAD50, TET3, SFRP4, IGFBP5, FSCN2, NT5C2, NF2, PDE4C, CCRL2, ARF6, TEN1, WNT1, LHFPL5, FEN1, ADGRE2, SPANXD, FRMD5, CEMIP, EMC10, PHLPP1, EPHA2, CDH1, ST8SIA1,
KLF8, NEDD9, LRIG1, SEMA3D, ZSWIM5, CDK9, IGFBP3, HELZ, LRIG2, DHCR7, EPB41, TNIP1, CYP4F22, ROS1, DCTN2, IFNL2, AGBL2, SLC7A4, NOP53, NPC1L1, GYPC, STYK1, TUBG2, NTN3, ITGB5,
CD109, PLEK, CXCL5, PPP1R15A, CCN3, MED13, BRDT, HCN2, ENC1, IFNL1, PML, MARK4, BUB1, COL14A1, ADARB1, BUB1B, GNAS, PSMB4, PSMD1, FDPS, MBD1, RHOB, TUB, HOXC11, GHRH,
AKR7A2, PPP6R1, CDSN, ATIC, MXI1, BBS1, UBE4A, MKNK2, MIR19A, TACC3, KANK2, AURKB, PDCD5, CH25H, AZU1, CDCA7L, CASP2, HK2, PRMT2, ADGRG1, PHF3, NEU1, IFNL3, RASAL2, PIK3CB,
MIR15B, C1S, ATP23, PIK3C3, EPHA5, SAA4, WWOX, PBXIP1, MGAT5, PTK2B, NDUFA13, ERCC1, NOB1, ECT2, ASPM, STAG2, UPP1, CPT1C, ADGRB3, IFNG, HNRNPK, METTL13, RNF2, MINPP1, HOXC6,
SGPP2, DLL1, LAMP1, PPP1R13L, CHSY1, IFNA2, RGS2, TGS1, ADAR, ZEB1, ALKBH2, TK1, ALOX12, STK26, INPP1, STAU2, NPAS3, LGI2, PRKN, PRND, PARP3, DYNC1LI1, PLXNC1, DOCK9, NOX4,
AP5M1, F11R, PTPN4, LIN7A, MAP3K2, ARPP19, ADGRB2, SIN3B, KDR, CD3D, RAB11A, MPG, CBX7, MIR130B, CARMIL1, RECQL, UGCG, ERRFI1, SEMA3F, CHPF, SEPTIN7, ARHGDIA, SUV39H1, B4GALT3, B4GALT2,
CSE1L, GCM1, SEMA3E, CACNA1A, VASN, HJURP, HMCN1, PPP1R3F, RRM1, WNK2, MELK, SCD, TCF12, SHC3, VBP1, ABCB5, SLC23A1, ERO1A, MIR95, ABL2, PLEKHF1, RAMP3, LGI4, CALU, PMEPA1,
AGRP, SWAP70, PPP6R3, GPR183, DCK, MYC, RAB13, MAGEC1, API5, GPR39, PTPRG, DDB2, CD74, SLC12A7, SAMD9, ICAM2, ETV4, SERPINA3, NKD2, SH3GL2, SCNN1D, USP18, GPR15, DBH, FKBP14,
PSMA5, CUL5, RPL19, MMP19, FOXM1, STARD6, SCARB2, MIR10A, NAV3, SCO2, ADORA2B, CDH11, INPP4B, GEM, P2RY12, CD36, NELFB, KMO, CTPS2, MMP20, IL3, TYMP, CDKN2D, P4HA2, ELN,
RAMP2, EEF2, TYK2, AKR1A1, ACSS2, NUTM1, MRPL12, PRPS1L1, UPRT, KLKB1, RGS16, DGKZ, DNMT3A, PIK3R1, CBL, LPAR4, CSNK2A2, TXN, DOCK7, MCRS1, BAK1, PSMC1, RPL10, BLOC1S2, PFKFB3,
AURKA, FAU, PCNT, ADAM19, PLCB3, ROCK1P1, CCNE1, DNAJA1, ECHS1, CHST1, SPINT1, CACNG4, VAV3, DHFR, DKK1, UCK2, F10, ABHD14A, DIRAS1, STAU1, RASD1, PCDH8, OXTR, NFKBIE, ZFX,
PPIB, HSPA14, DCTN1, AIRE, GNA15, CTSG, CCNT1, TFPI, GNA11, MMP25, MYL2, BIRC7, MALL, ADAMTS1, PRSS3, NACA3P, SUCLG2, FANCC, FXN, PDPN, ERCC5, TXNL1, ADAMTS5, MYBL2, TACR2,
TPGS2, RHBG, ITGB8, XPC, PIN1, ITGB6, EP400, BOC, PPM1M, AGO2, CDK2AP1, RAPGEF3, CPN1, RAPGEF4, ITGB7, TYR, LAP3, ADAM9, FFAR4, MIR203A, NACA, PRDX3, FASTK, SULT1A4, SEPTIN3,
CR2, ASH2L, FANCA, TIMP4, ZNF24, ELOVL7, SCNN1G, DMBT1, HOXA2, PDCL2, INPP5A, LIN9, GCSH, TRRAP, GALNT13, SORL1, NSFL1C, ZFY, IFT122, CD79A, TP53INP1, RAB35, SLC25A20, CA10, ARF5,
PDE1A, DAB1, RHCG, DUSP15, DGKA, VAV2, FDX1, PDE4B, TOP2B, BLOC1S3, MIRLET7D, FNIP2, ADGRA1, FLT3, RUVBL2, RFXANK, RGS3, KLK15, SCNN1A, CSNK2B, GNS, TMEM132D, F5, EHHADH, FANCD2,
HEXIM1, FOXO1, MTR, ITGB4, BLOC1S5, MORF4, ANKRD2, HOXD1, SNX6, FECH, MICAL1, ST3GAL3, STC2, APOA2, MED31, ICA1, SOX5, YKT6, CYTL1, GUSB, SMC1A, IMPA1, GBP1, TAMALIN, APOC3,
RARB, CNTN5, DAGLA, TCF19, CNPY3, GHSR, CYP2C8, HDAC4, FSCN3, NKX2-1, DCC, STK40, MIR25, PRDX4, LPAR2, CPA6, ANPEP, ENPEP, LRP5, PIP4K2A, SPRR1A, LIX1, ALG9, MIER1, RHAG,
HSP90AB1, TFAP2B, TCF4, ACOT7, BMF, CCNDBP1, SQOR, CYP4A11, NHERF1, RTN3, SLC7A5, PDZD4, TALDO1, TPMT, LBP, PA2G4, TNFSF8, PAK1, NRXN3, TFR2, CD58, MCM3, SAA2, TCF7L1, LAMC1,
VRK2, PPT1, LRP1B, PFKFB2, MT1F, AURKC, WDR1, GSTT4, GSTT1, HPGD, MCM8, ACD, LINS1, NKD1, LHX6, MAST3, TIAM1, LSP1, PNISR, CCNH, GRIN3B, FOXJ3, MPDZ, DDX21, FGF16,
RAP1A, RAN, OVCA2, UHMK1, SPATA21, INPP5D, PPM1H, DCHS1, MPIG6B, LRPAP1, SCAF11, ACAP2, PLXNA2, RNF135, HIPK3, CUL4A, MIR214, DEK, MIR223, AKAP13, MIR27B, ADAM22, ANOS1, FZD9, GALNT15,
MTA2, DLAT, ARSD, E2F3, IL1RAP, PIKFYVE, UGP2, CHKA, CBR3, KHSRP, AASDHPPT, STAT5B, TBC1D10A, KLF11, DLD, PTBP2, CTDSP1, INSM1, FER, MIB1, IGFBP4, G3BP2, ITM2B, SERPIND1, ARF1,
CIDEB, RALA, KLF10, EEF1A1, CTTNBP2, FOXQ1, PLAUR, ADCY8, CPB1, CCR8, MST1R, NME3, NME4, HEATR6, DAAM1, TXNRD2, MEN1, MIR185, CYP2A6, EDN2, FABP4, NRG3, HBP1, NCSTN, PPP2R2C,
IL33R, KCNH3, FERMT2, SLC31A1, ATOH8, SRGN, ARSL, PTPRJ, FCN3, BUB3, ZFP36, DNMT3L, ARHGAP31, TNFRSF21, CYP27B1, SRSF5, AMOT, HTR1B, SKOR2, POLR3A, CYTH1, DCN, MT1A, PIDD1, GTF2I,
AQP8, GMEB2, CLCN2, ENPP6, AR, HSF5, EFNA2, SDF2, TRAP1, HDAC8, TPH1, EPHA7, MAPKAPK2, LSM10, SHANK2, SLC16A8, IRF9, ENDOD1, CDH20, ABCC2, LOXL2, AHNAK, RBFOX1, OPRK1, ZFYVE27,
UTS2, ARG1, PEBP1, CILK1, FCN2, DLK1, XRN1, DOCK1, MAPKAP1, MT1X, PLCB1, SLC46A1, FOXG1, GAS2L1, CIP2A, PDE12, SYNE3, PKD1, GNAQ, TNFSF12, AHSG, PDK2, IL4R, CHMP3, ZFYVE9,
SLC18A3, GLO1, RMDN3, GPNMB, NFATC3, YBX3, S100A3, MASP1, LYZ, EIF3M, SEMA4F, PKD1P6, SCD5, NFKBIB, OXA1L, CDON, CSNK2A1, USF2, FGD1, ESM1, USP2, GML, ACOX1, NHS, FERMT1,
INCA1, SP100, KRAS, LGALS7, CAPRIN1, HIF1AN, PCDHGA10, HDAC11, PAK6, KCNH1, RNASE3, ITPR3, EGLN3, ART3, IL27, GPR65, MXD1, TGFBR1, TMEM106B, MSI2, CASKIN1, KLHL1, HSPA9, ITGB2, DDC,
TNFRSF10A, EN1, STX6, AKR1C3, LILRA6, ITGA3, AICDA, KIF1B, NDRG4, NDUFAB1, MAP2K3, HEXB, HLA-DRB1, REL, S100A11, EIF3A, SPTLC2, GSTP1, MMP16, ESAM, PHLPP2, TGFBR2
